Organism: Mus musculus
Source: miEAA, miRTarBase mature

microRNAs (2):
- mmu-miR-324-3p
- mmu-miR-7b-5p

microRNA set: Tpra1
